# ATAD3B

Organism: Homo sapiens
Source: Harmonizome dataset Pathway Commons Protein-Protein Interactions
Set type: interacting protein
Association: protein-protein associations from low-throughput or high-throughput protein-protein interaction data
Measurement: association by data aggregation

ATPase family, AAA domain containing 3B. ATAD3A (MIM 612316) and ATAD3B are mitochondrial membrane proteins that contribute to the stabilization of large mitochondrial DNA (mtDNA)-protein complexes called nucleoids (He et al., 2007 [PubMed 17210950]).[supplied by OMIM, Sep 2008] (NCBI Entrez Gene Database, 83858)

Genes (928):
PDZD2, GPAT4, KIAA0232, FER, METTL17, MED13, PGAM5, SHMT2, NDUFA9, TCEAL1, PARS2, NOA1, NCLN, ATP5PO, MARK4, MRPL50, MYO6, HADHA, IPO7, PPP4C, PGRMC2, PHGDH, ECI2, SPIN1, TCEAL4,
RBL2, XPO4, DCTPP1, SPRYD3, RPS4X, LAS1L, TBC1D15, BRD3, MED27, DDOST, AGO3, SACK1A, AASS, RIMS2, TGFBR1, MTOR, USP20, HSPA9, ALDH3A2, HARS2, GRSF1, ZNF24, PPP2R2D, GCN1, COX4I1,
AFF4, PRKAB2, CSNK2A1, TRIM28, DOCK7, MSN, CALM1, CIP2A, MRPL4, SYK, DIMT1, POLR1B, KAT8, ME2, APMAP, SHC1, PALS1, HNRNPC, RPS6KA1, HAX1, DHX36, YWHAB, RCC1L, GIMAP5, TRUB2,
GLCCI1, MRPL40, MYC, JAK1, MAP3K4, COPB2, CYP51A1, ISCA1, ADAM28, NDUFA13, RUVBL1, ERAL1, MED8, SLC25A3, PHB2, FLG2, RBL1, TEX10, COXFA4, ARL8B, XIAP, HECTD1, CUL5, MED17, MRPL21,
HSP90AB1, TBKBP1, MRPS16, DHCR7, FLNA, GEMIN4, TP53, XDH, N4BP3, AURKB, RPS6, SPTLC2, TTI1, RIPK2, PLK4, JAK2, MRPL13, TBK1, TTN, RPL17, MMAB, PIP4P1, MRPL22, SPEG, HSPD1,
ACOX3, UBE3C, PLEC, EIF3J, ICAM2, NRF1, NCK2, ABCB7, BRD4, MLH1, MRPL43, SSX2IP, UQCRFS1, SF3B3, DLX4, NRDC, FXR2, TAOK1, POLR2E, RPL12, TWNK, PKN2, AIFM1, SRP68, CYB5R3,
IK, GRAMD1A, RFC3, PHB1, PREB, KCTD6, RPL7, PPP2R5E, FDFT1, LMO7, APBA2, PCBP2, GTPBP10, SKP1, CYB5R1, RTN4, EEF1A1, ANAPC5, NDUFS1, FAR1, ADCK1, ZNF516, RPS6KA2, UBD, RPS7,
VDAC3, TUFM, NEDD8, MRPL2, EDC4, POLRMT, PABPC1, MYO1A, RDH13, ATP5PB, ATP1A1, TRAFD1, CSNK1G3, VAPB, MRPS18B, PTPN14, ARSB, CCNH, ALDH1L2, MYO1C, RPL19, MIPEP, C1QBP, WRNIP1, SUCLA2,
MRPL32, RAB11FIP5, TCEAL2, ACVR2B, LGR4, GTSE1, MYBBP1A, RAB2A, ATP5F1B, RAB7A, CLPB, RANBP2, MLLT1, GPT2, MED23, RTN3, CSNK2B, KIT, YWHAE, AMOTL2, SEC61A1, GNL3, TOMM70, XPO5, DDX20,
RPL8, THNSL1, IQCE, IMMT, TRIP12, MTIF2, PGRMC1, RAB5B, MCF2L, CHCHD1, BTK, PRORP, MRE11, TMEM192, OBSL1, MAPK14, TUBB4A, ATP2B4, TEC, ATP1B3, ACVR1B, POLR2A, ALDH2, MOV10, MED16,
ATP5F1D, FLAD1, PDHA1, SMARCAL1, PRKCQ, SCFD1, NOP56, RPL35, POLDIP3, SLC25A5, OTUD4, AFG3L2, PRPF31, DNAJA3, NDUFAF3, STT3B, TEFM, NQO2, CLNS1A, ACAD9, BMP2K, RPUSD3, GIGYF2, HSD17B10, CAPRIN1,
CAMK2B, CAD, MRPL14, FKBP5, PELP1, FBXW11, MRM1, MRPL39, WDR18, SPATA31E1, RPUSD4, PRKCA, EBNA1BP2, HUWE1, YWHAZ, RBFA, MRPL58, SART3, SNRNP200, RAD50, DDX39A, LETM1, PDE4A, PSPC1, PRKAB1,
FAF2, SLC7A5, RPL29, NEURL4, ILF2, FASTKD2, PSMD11, GAPVD1, MRPL44, DDR1, PRKACA, AURKA, RAB5C, PNPT1, MYH9, KNDC1, KDM1A, ATP5PD, IVNS1ABP, PCCB, NOMO1, MAX, AGPS, RNF169, WDR77,
VAPA, CAMK2D, UCHL3, MRPS5, SLC25A13, RAB8A, RPL23A, ALDOA, CAVIN1, KIAA0930, MRPL46, FGFR1, BLM, BTRC, MRPL48, PRKCB, CSNK1E, PTK2, ABL2, TBL2, DCAF7, AP2A1, NUP153, ARAF, SPTLC1,
LRRC59, USP11, OTUD1, TMEM94, PTPN18, RANBP9, SRPRB, OAT, ATP5F1C, PTK2B, NGRN, DHRS7, NAV2, MCAT, RPL11, FARS2, LSM14A, DAP3, TUBB, TAB1, PSMD6, MRPL1, RPLP0, SIK3, ULK3,
MRPL16, HK1, DOK2, PPP6C, DAGLB, CDK5, MRPL37, GADD45GIP1, TMX1, SKI, DPM1, LMAN2, C2CD5, MRPS17, PKN1, G3BP1, FANCD2, EPHX1, KARS1, ATP2A2, NUP210, TECR, SYNE1, RPS9, ATP5F1A,
CSNK2A2, ZNF770, SUPV3L1, YES1, MAP4K2, GOLGA2, GLDC, RPS15A, BRAF, PSMD2, PAK4, DYRK1A, CDK9, MRPL10, CUL3, SF3B1, UPF1, CHP1, HM13, PPT1, ADK, GRPEL1, BUB3, AARS2, CNTNAP1,
MRPS11, RPN1, MICALL2, AAK1, SPAG5, EPHB1, RAI14, ACSL3, MED15, MON2, IPO8, FECH, MELK, BMPR1A, FAM117A, GSK3A, PDK3, PAK1IP1, DNAJA1, CDK1, RPL23, SPTAN1, MRPS9, MTPAP, PUS1,
LIMK2, DYNC1LI2, SLC25A1, NIPSNAP1, ATAD3A, STT3A, CS, MRPL49, OXA1L, PRKN, CANX, MAP3K2, SARS2, TUT4, CSPP1, CDC27, LPCAT1, TCP1, HIPK1, TRAP1, RPL27A, ESYT1, HSPA8, RDH11, COMT,
TNIK, DNAJA2, SIPA1L3, RAB11A, EIF2AK1, PTCD3, XRCC6, VAC14, TNFRSF14, LMNA, DYNC1H1, CLCC1, B3GNT1, DDB1, CTBP2, MNAT1, MRPL15, TROAP, YARS2, NUCLEOLIN, TFAM, HDHD5, SCCPDH, PKMYT1, MRPS15,
PMPCB, NDUFV1, PTGES3, TRIM21, TAOK3, FBXO45, NUP93, POLR1C, PLK1, PRKAR1A, MRPS24, TBCD, LRPPRC, PTGES2, DHRS7B, MAPK6, MED4, LZTS2, SLC25A18, AKAP11, RPL28, DDX47, HCK, MRPS21, MPHOSPH9,
HADHB, HEATR1, CDK15, ROBO2, MRPS27, MAP7D1, TMEM161A, MRPL19, CERS2, FASTKD4, DHX30, PIKFYVE, MED9, PDPK1, ZNF326, CCT3, GEMIN2, SEC22B, RPL18A, ATP5MG, STK38, FAM117B, MCU, SRC, SRRM2,
RPS3, RPS13, RPL26, SUMO1, RANBP1, MRPL9, ABCD3, MRM3, MED25, ANXA2, NDUFS8, ATP2B1, MRPL54, AHRR, SSB, NDUFS3, TOR1AIP1, STOML2, FRYL, NME4, SIPA1L2, TUBA1C, QPCTL, TUBA4A, TNK2,
SCAMP3, VARS2, TANK, EMD, KPNA2, PRKCD, DYRK1B, EPHB4, CLPX, SLK, ATP6AP2, MAP3K11, MARK3, EIF4B, ARFGEF2, EIF3E, MLH3, CSNK1D, ALDH18A1, UQCRC1, VAT1, PRDX4, MRPL3, WEE1, GTF3C4,
TNK1, ETFA, ACVR1, PSMD7, INPPL1, RPL24, MED13L, MMUT, CSNK1A1, GLUD1, USP4, CLPTM1, ERLIN2, TMLHE, PARD3, TRMT10C, MRPS14, PSMC6, GTF3C1, SLC25A10, CDK2, UQCRC2, TFB1M, IPO9, CAMK2G,
SLC25A12, SLC25A6, IL4R, TIMM50, MOGS, HSD17B12, PMPCA, MRPL17, PSMD12, IGF2BP1, COQ8A, DICER1, ANAPC7, POLDIP2, ACTB, ACOT9, SLC25A11, CDK19, MAPK9, SUN2, MRPS2, RAB14, HERC2, MED12, ILF3,
HSP90AA1, NT5C2, TRIP13, IGF2BP2, JUP, MRPL18, HSPA1B, ACADM, MAPK3, CDKN2A, HNRNPDL, NET1, AZI2, COPA, CEP57, MRPS28, SYNCRIP, MRPL11, MRPL24, RFC4, YWHAQ, AGO2, UBA52, EPHB2, VCP,
TNPO1, RPL14, RUVBL2, CCNA2, RPL21, ECH1, KHDRBS1, PSMD5, YWHAG, RPL4, RCOR3, DDX50, TUBA1B, OSBPL10, MRPS22, RAD17, PYCR2, POLR1A, ELAVL1, NAT10, NOP58, SLC3A2, ASPM, SLC27A4, RBM10,
MTRES1, RPL6, ACTN4, MRPL20, CAVIN3, AGO1, SACM1L, ATF2, RAE1, YME1L1, MALSU1, OSBPL9, MRPL47, KEAP1, ATXN10, DYNLL1, PSMC1, DDX18, CREBBP, MRPS10, SFXN1, MTX1, CDK7, SIPA1L1, AGK,
RARS2, DYNC1LI1, RAB4A, HNRNPL, MARK2, PLEKHA7, FYN, PKN3, PIP4K2C, MAP4K5, OSBPL8, NSUN4, POLR2B, MED24, SMC1A, EIF2AK4, ESYT2, ACADVL, NTRK1, RPS3A, ENAH, PRKD2, EIF4A3, COPB1, SDK1,
SMC3, CSK, DDX28, CLK1, USP7, EP400, ACSL1, RIN3, SMAD2, RNF213, EIF3L, RB1, TNRC6B, UBC, IGF2BP3, AUP1, TUBB2A, SEC31B, MDN1, FARSA, DOK1, HNRNPU, MTDH, NLRX1, RPS26,
EP300, SYTL4, MRPL51, KLHDC2, PTOV1, FBXO25, FASTKD1, TUBB4B, FOXK1, RPS2, TFRC, SLC25A4, TIMM21, TYK2, MRPL55, LMBR1, PRMT5, PRKAA1, TUBA1A, MRPL28, RPL10, GNPAT, SDHA, MYCBP2, BCAP31,
TESK2, SPTBN1, PABPC3, XPO1, CUL1, MRPS6, PUSL1, UNC45A, GDPD1, DHX9, STK16, DCK, AP2B1, LYN, RSL1D1, MED26, NEK11, ATP5PF, RPL13, DBT, CEP170, RPL7A, RGPD6, AKAP8L, IKZF2,
CDK12, MRPS23, RPL18, SSBP1, MRPS35, SCO2, RPL15, FBXO6, NCAPD3, PRDX5, RPL13A, ALPK3, MRPL12, MRPS26, MAPK1, PABIR2, MSL3, SLIRP, MRPS18A, MED29, ECI1, LONP1, PRKDC, MAP3K3, EPRS1,
MED20, NRXN3, MCCC2, TARS2, PPP1R3F, DLD, RPL37A, NUP205, LIMK1, XYLT1, VDAC1, SGPL1, MRPS30, TMED9, RAD23B, YTHDC2, TM9SF4, CERS1, SRP72, FMR1, ERBIN, BMAL1, RPS6KA3, MRPL27, MAP2K2,
ALDH1B1, PTCD1, HRNR, CPT2, SIK2, TOP1, MRPS34, CNMD, DNAJB12, PRKAR2A, CCNC, ANP32A, GSK3B, EIF3C, CSTF1, NSDHL, HACD3, RPL3, MFGE8, GAK, KIF25, PNKP, MRPL41, MRPS25, CAMKK2,
HLA-C, RAB5IF, RPS5, MRRF, AP2M1, MATR3, NDUFS2, RFC2, ACSL4, TOP3A, MPDZ, MRPS7, NLK, NPM1, SEC16A, NEK9, ARFGEF1, MTG1, PTPN1, RAB6A, WDR6, FAM53C, GFPT1, MRPS31, ATR,
MED14, AMOT, DYNC1I2

Link: http://www.ncbi.nlm.nih.gov/gene/83858
